GO term: negative regulation of transmembrane receptor protein serine/threonine kinase signaling pathway
Species: Bos taurus
Database: Gene Ontology annotations
Description: Any process that decreases the rate, frequency, or extent of the series of molecular signals generated as a consequence of a transmembrane receptor serine/threonine kinase binding to its physiological ligand.
Identifier: GO:0090101
Synonyms: negative regulation of transmembrane receptor protein serine/threonine kinase signalling pathway
Parent terms: is a negative regulation of signal transduction; is a regulation of transmembrane receptor protein serine/threonine kinase signaling pathway
Regulates: negatively regulates cell surface receptor protein serine/threonine kinase signaling pathway
Child terms with annotated genes: negative regulation of transforming growth factor beta receptor signaling pathway (33); negative regulation of BMP signaling pathway (26); negative regulation of activin receptor signaling pathway (7); negative regulation of SMAD protein signal transduction (11)
Aspect: biological process
Evidence codes: IEA electronic annotation

Genes annotated directly (2):
- FSTL3 (follistatin like 3): involved in, IEA
- INTS9 (integrator complex subunit 9): involved in, IEA

Further genes annotated to more specific terms (60):
- VWC2 (von Willebrand factor C domain containing 2)
- SKOR2 (SKI family transcriptional corepressor 2)
- GREM1 (gremlin 1, DAN family BMP antagonist)
- WFIKKN2 (WAP, follistatin/kazal, immunoglobulin, kunitz and netrin domain containing 2)
- BAMBI (BMP and activin membrane bound inhibitor)
- BCL9L (BCL9 like)
- SORL1 (sortilin related receptor 1)
- STRAP (serine/threonine kinase receptor associated protein)
- LEMD3 (LEM domain containing 3)
- INHA (inhibin subunit alpha)
- INHBA (inhibin subunit beta A)
- CRKL (CRK like proto-oncogene, adaptor protein)
- HIPK2 (homeodomain interacting protein kinase 2)
- SMURF1 (SMAD specific E3 ubiquitin protein ligase 1)
- CIDEA (cell death inducing DFFA like effector a)
- PMEPA1 (prostate transmembrane protein, androgen induced 1)
- WNT1 (Wnt family member 1)
- DKK1 (dickkopf WNT signaling pathway inhibitor 1)
- SOST (sclerostin)
- TRIM33 (tripartite motif containing 33)
- PRDM16 (PR/SET domain 16)
- CILP (cartilage intermediate layer protein)
- NOTCH1 (notch receptor 1)
- SPRED1 (sprouty related EVH1 domain containing 1)
- CD109 (CD109 molecule)
- ADAMTSL2 (ADAMTS like 2)
- LDLRAD4 (low density lipoprotein receptor class A domain containing 4)
- FBN2 (fibrillin 2)
- TMEM53 (transmembrane protein 53)
- ASPN (asporin)
- VEPH1 (ventricular zone expressed PH domain containing 1)
- CHRDL1 (chordin like 1)
- SPRED2 (sprouty related EVH1 domain containing 2)
- SKI (SKI proto-oncogene)
- FST (follistatin)
- IL17RD (interleukin 17 receptor D)
- GDF15 (growth differentiation factor 15)
- USP15 (ubiquitin specific peptidase 15)
- SIRT1 (sirtuin 1)
- NBL1 (NBL1, DAN family BMP antagonist)
- LRP2 (LDL receptor related protein 2)
- PDPK1 (3-phosphoinositide dependent protein kinase 1)
- NOG (noggin)
- ADAM17 (ADAM metallopeptidase domain 17)
- SPRY1 (sprouty RTK signaling antagonist 1)
- SKOR1 (SKI family transcriptional corepressor 1)
- CER1 (cerberus 1, DAN family BMP antagonist)
- SKIL (SKI like proto-oncogene)
- EMILIN1 (elastin microfibril interfacer 1)
- UCMA (upper zone of growth plate and cartilage matrix associated)
- ERFE (erythroferrone)
- SMAD7 (SMAD family member 7)
- HTRA3 (HtrA serine peptidase 3)
- CHRD (chordin)
- VASN (vasorin)
- TGFBR3 (transforming growth factor beta receptor 3)
- SPART (spartin)
- SOSTDC1 (sclerostin domain containing 1)
- SPRY2 (sprouty RTK signaling antagonist 2)
- ZNF451 (zinc finger protein 451)
